Disease: Corneal dystrophy, Lattice type 3
Species: Homo sapiens
Database: DisGeNET, all sources
UMLS: C0339273
Class: Disease or Syndrome

Score 0.3 or more (1):
TACSTD2

Score below 0.1, mostly text-mined (11):
TGFBI, GSN, CLDN7, FAP, GCG, GGT1, LTF, TG, CLDN1, WDHD1, OCLN
